Relations of Homo sapiens MIR331 in curated interaction databases, through Pathway Commons

MIR331 interacts with RIGI (BioGRID) [PMID 32513696].